Organism: Candida dubliniensis CD36
Source: Gene Ontology annotations
Aspect: biological process
Evidence codes: IEA electronic annotation

Genes annotated directly (2):
- CD36_00840 (ERMES complex Ca(2+)-binding regulatory GTPase): acts upstream of or within, IEA
- CD36_71040 (ERMES complex subunit): acts upstream of or within, IEA

Further genes annotated to more specific terms (9):
CD36_11050, CD36_33000, CD36_52750, CD36_54240, CD36_62690, CD36_82170, CD36_82240, DNM1, MSS51

GO term: mitochondrion organization
A process that is carried out at the cellular level which results in the assembly, arrangement of constituent parts, or disassembly of a mitochondrion; includes mitochondrial morphogenesis and distribution, and replication of the mitochondrial genome as well as synthesis of new mitochondrial components.
Identifier: GO:0007005
Synonyms: mitochondria organization; mitochondrial biogenesis; mitochondrial organization; mitochondrion biogenesis; mitochondrion organisation
Parent terms: is a organelle organization
Child terms with annotated genes: mitochondrial fission (2); mitochondrial membrane organization (3); mitochondrial respiratory chain complex assembly (5)
